Organism: Homo sapiens
Source: MSigDB 2026.2.Hs, GO biological process

Members (6):
- CD36 (CD36 molecule (CD36 blood group))
- DAPK1 (death associated protein kinase 1)
- MGST1 (microsomal glutathione S-transferase 1)
- PRKCD (protein kinase C delta)
- PRKD1 (protein kinase D1)
- SIN3A (SIN3 transcription regulator family member A)

Gene list: GOBP_CELLULAR_RESPONSE_TO_HYDROPEROXIDE
cellular response to hydroperoxide
Exact source: GO:0071447
